# GO0008654 phospholipid biosynthetic process

Organism: Mus musculus
Source: miEAA, miRWalk GO mature

microRNAs (21):
mmu-let-7b-5p, mmu-miR-340-5p, mmu-miR-541-5p, mmu-miR-124-3p, mmu-miR-181a-5p, mmu-miR-425-5p, mmu-miR-19b-3p, mmu-miR-26a-5p, mmu-miR-136-5p, mmu-miR-17-5p, mmu-miR-9-5p, mmu-miR-34b-5p, mmu-miR-190a-5p, mmu-miR-149-5p, mmu-miR-155-5p, mmu-miR-30e-5p, mmu-miR-301b-3p, mmu-miR-324-3p, mmu-miR-7b-5p, mmu-miR-15a-5p, mmu-miR-24-3p
